GO term: positive regulation of myotube differentiation
Species: Rattus norvegicus
Database: Gene Ontology annotations
Description: Any process that activates, maintains or increases the frequency, rate or extent of myotube differentiation. Myotube differentiation is the process in which a relatively unspecialized cell acquires specialized features of a myotube cell. Myotubes are multinucleated cells that are formed when proliferating myoblasts exit the cell cycle, differentiate and fuse.
Identifier: GO:0010831
Parent terms: is a regulation of myotube differentiation; is a positive regulation of striated muscle cell differentiation
Regulates: positively regulates myotube differentiation
Child terms with annotated genes: positive regulation of skeletal muscle fiber differentiation (3)
Aspect: biological process
Evidence codes: IBA biological aspect of ancestor; IDA direct assay; IEA electronic annotation; IGI genetic interaction; IMP mutant phenotype; ISO sequence orthology; ISS sequence or structural similarity

Genes annotated directly (10):
- Atp11a (ATPase phospholipid transporting 11A): involved in, IEA; ISO
- Csrp3 (cysteine and glycine rich protein 3): acts upstream of or within, IDA PMID:9234731; IGI with UniProtKB:P10085 PMID:9234731
- Mapk14 (mitogen activated protein kinase 14): involved in, ISS; ISO
- Maml1 (mastermind-like transcriptional coactivator 1): involved in, IEA; ISO
- Neu2 (neuraminidase 2): involved in, IMP PMID:8630046
- Rbm24 (RNA binding motif protein 24): involved in, IBA; ISO
- Myog (myogenin): involved in, ISS; ISO
- Mmp14 (matrix metallopeptidase 14): involved in, ISS; IEA; ISO
- Piezo1 (piezo-type mechanosensitive ion channel component 1): involved in, ISS; ISO
- Smyd1 (SET and MYND domain containing 1): involved in, IEA; ISO

Genes annotated directly: acts upstream of or within, ISO (4):
Cav3 Thra Mamstr Mtor

Further genes annotated to more specific terms (2):
Tbx1, Cyp26b1
